chromosome passenger complex localization to kinetochore
Homo sapiens, Harmonizome dataset GO Biological Process Annotations

A cellular protein complex localization that acts on a chromosome passenger complex; as a result, the complex is transported to, or maintained in, a specific location at the kinetochore. A chromosome passenger complex is a protein complex that contains the BIR-domain-containing protein Survivin, Aurora B kinase, INCENP and Borealin, and coordinates various events based on its location to different structures during the course of mitosis. (Gene Ontology, GO_0072356)

Link: http://amigo.geneontology.org/amigo/term/GO:0072356
Set type: biological process
Association: gene-biological process associations from curated gene annotations
Measurement: association by literature curation

Genes (1):
RCC2
